Organism: Canis lupus familiaris
Source: Gene Ontology annotations
Aspect: biological process
Evidence codes: IEA electronic annotation; ISS sequence or structural similarity

Genes annotated directly (2):
- IL6R (interleukin 6 receptor): involved in, IEA
- PDGFB (platelet derived growth factor subunit B): involved in, ISS

GO term: positive regulation of glomerular mesangial cell proliferation
Any process that increases the frequency, rate or extent of glomerular mesangial cell proliferation.
Identifier: GO:0072126
Parent terms: is a regulation of glomerular mesangial cell proliferation; is a positive regulation of cell proliferation involved in kidney development
Regulates: positively regulates glomerular mesangial cell proliferation
